# arachidonate 8(S)-lipoxygenase activity (GO:0036403)

Organism: Mus musculus
Source: miEAA, GO Annotations indirect mature

microRNAs (2):
- mmu-miR-3473c
- mmu-miR-3059-5p
